Organism: Danio rerio
Source: Alliance of Genome Resources disease annotations
Evidence codes: IEA electronic annotation

Associated genes (3):
- hrob (homologous recombination factor with OB-fold): implicated via orthology, IEA based on HROB (Hsa)
- fshr (follicle stimulating hormone receptor): implicated via orthology, IEA based on FSHR (Hsa)
- fancl (FA complementation group L): implicated via orthology, IEA based on Fancl (Mmu)

Further genes annotated to more specific terms (12):
- bmp15 (bone morphogenetic protein 15)
- mcm9 (minichromosome maintenance 9 homologous recombination repair factor)
- sox9a (SRY-box transcription factor 9a)
- esr2a (estrogen receptor 2a)
- zswim7 (zinc finger, SWIM-type containing 7)
- psmc3ip (PSMC3 interacting protein)
- esr2b (estrogen receptor 2b)
- sox32 (SRY-box transcription factor 32)
- nup107 (nucleoporin 107)
- sox9b (SRY-box transcription factor 9b)
- mrps22 (mitochondrial ribosomal protein S22)
- spidr (scaffold protein involved in DNA repair)

Disease: 46 XX gonadal dysgenesis
A gonadal dysgenesis that is characterized by the lack of functional ovaries to induce puberty in an otherwise 46,XX female.
Identifier: DOID:14450
Synonyms: Gonadal Dysgenesis, XX Type; Ovarian Dysgenesis; Pure Gonadal Dysgenesis, 46,XX; XXGD; XX Gonadal Dysgenesis
Parent terms: is a gonadal dysgenesis; is a 46, XX Disorders of Sex Development; is a Primary Ovarian Failure
Child terms with annotated genes: ovarian dysgenesis 9 (1); ovarian dysgenesis 10 (1); ovarian dysgenesis 1 (1); ovarian dysgenesis 2 (1); ovarian dysgenesis 3 (1); ovarian dysgenesis 4 (1); ovarian dysgenesis 6 (1); ovarian dysgenesis 7 (1); ovarian dysgenesis 8 (2); 46,XX sex reversal 1 (1); 46,XX sex reversal 2 (2)
